positive regulation of cell cycle
Sus scrofa, Gene Ontology annotations

Any process that activates or increases the rate or extent of progression through the cell cycle.

Identifier: GO:0045787
Synonyms: positive regulation of cell cycle progression; positive regulation of progression through cell cycle; up regulation of progression through cell cycle; up-regulation of progression through cell cycle; upregulation of progression through cell cycle
Parent terms: is a positive regulation of cellular process; is a regulation of cell cycle
Regulates: positively regulates cell cycle
Child terms with annotated genes: positive regulation of mitotic cell cycle (71); positive regulation of meiotic cell cycle (14); positive regulation of cell cycle process (156)
Aspect: biological process
Evidence codes: IEA electronic annotation; ISS sequence or structural similarity

Genes annotated directly (1):
- TGFB2 (transforming growth factor beta 2): involved in, ISS

Genes annotated directly: involved in, IEA (19):
- MSX1 (msh homeobox 1)
- RARA (retinoic acid receptor alpha)
- CCPG1 (cell cycle progression 1)
- TRIM32 (tripartite motif containing 32)
- IL10 (interleukin 10)
- ZPR1 (ZPR1 zinc finger)
- GATA4 (GATA binding protein 4)
- RAD23A (RAD23 homolog A, nucleotide excision repair protein)
- CHEK1 (checkpoint kinase 1)
- TGM1 (transglutaminase 1)
- GDPD5 (glycerophosphodiester phosphodiesterase domain containing 5)
- SCAND3 (SCAN domain containing 3)
- PROX1 (prospero homeobox 1)
- TRIM21 (tripartite motif containing 21)
- NUPR1 (nuclear protein 1, transcriptional regulator)
- CALR (calreticulin)
- STOX1 (storkhead box 1)
- LRP6 (LDL receptor related protein 6)
- RPS15A (ribosomal protein S15a)

Further genes annotated to more specific terms (174):
DDX11, ANAPC5, HES1, ANAPC11, DYNC1LI1, ZNF605, PRKCA, DRD3, NPM1, EIF4G1, DDX3X, IGF2, NDC80, MAD2L1BP, DMRT1, AURKA, DTL, A0A287B846, PLSCR1, ZNF16, LRP5, BUB1, SMC4, INO80, IL1A,
NSFL1C, GIPC1, NUMA1, TAL1, MDM2, PKP4, CPAP, MAP3K20, CCDC57, VPS4B, STAT5A, KAT5, LOC102165761, NSMCE2, CCNE1, EREG, RACGAP1, SACK1D, CDC16, SIRT2, TFDP1, PAGR1, FOXA1, ROCK2, EGF,
RAD51C, SMC2, DBF4B, STIL, RHNO1, DYNC1H1, SPHK1, PKN2, PDGFB, CDC14B, USP2, RPS6KB1, DBF4, MASTL, LSM10, KIF14, RPTOR, CEP120, RAD51AP1, CXCR5, ATAD5, BECN1, TAS1R2, NUDT16, CCND2,
RRM1, APP, SPAST, FEN1, CCDC15, CEP295, CENPV, STXBP4, CIT, XRCC3, RCC1, MAD1L1, RXFP3, CCNE2, SMC6, ANAPC7, MEIS2, EPGN, RAD21, FGF10, CDC25A, NUP62, PPP1R10, RAB11FIP3, SSTR5,
ATRX, NPR2, CDC25C, SPAG5, BIRC5, MTBP, PLK1, NCAPG2, SASS6, CDC73, CDC25B, E2F8, EXOC7, UBE2C, RAB11A, HSF1, DUSP3, CCND3, SLF1, CDC42, MAPK15, CDC23, INS, GPSM2, CDC6,
WNK1, CD28, CDK4, CDC20, MBLAC1, E2F7, C11orf98, NKX3-1, TGFA, MAP10, KIF20B, POC1B, CSPP1, CCND1, RGCC, DYRK3, PDGFRB, FBXO5, RHOA, AIF1, SKA1, PRMT6, ADAM17, KAT2B, PRKAR2A,
ARF6, LSM11, STRA8, EDN1, USP22, RB1, MEIOC, CUL3, ADAMTS1, UBXN2B, STAT5B, GEN1, LOC110259300, CDK2, MAD2L1, PRKCE, PPP1R35, SLF2, CDK1, AURKB, CDC7, ASNS, KMT2E, SKA3
